Organism: Homo sapiens
Source: Enrichr library Rummagene kinases
Set type: gene sets mined from supplementary tables of open-access papers
Resource: https://rummagene.com/

Genes (89):
- A2M (alpha-2-macroglobulin)
- AHNAK (AHNAK nucleoprotein)
- AKT3 (AKT serine/threonine kinase 3)
- ANGPTL1 (angiopoietin like 1)
- AQP9 (aquaporin 9)
- BID (BH3 interacting domain death agonist)
- BMP3 (bone morphogenetic protein 3)
- BTK (Bruton tyrosine kinase)
- CCL11 (C-C motif chemokine ligand 11)
- CCL13 (C-C motif chemokine ligand 13)
- CCL18 (C-C motif chemokine ligand 18)
- CCL21 (C-C motif chemokine ligand 21)
- CCL3 (C-C motif chemokine ligand 3)
- CCL3L1 (C-C motif chemokine ligand 3 like 1)
- CCL3L3 (C-C motif chemokine ligand 3 like 3)
- CCL8 (C-C motif chemokine ligand 8)
- CD4 (CD4 molecule)
- CHGA (chromogranin A)
- CHP2 (calcineurin like EF-hand protein 2)
- CMKLR1 (chemerin chemokine-like receptor 1)
- COLEC12 (collectin subfamily member 12)
- CSF1 (colony stimulating factor 1)
- CSF1R (colony stimulating factor 1 receptor)
- CSF2RB (colony stimulating factor 2 receptor subunit beta)
- CXCL12 (C-X-C motif chemokine ligand 12)
- DES (desmin)
- EDNRA (endothelin receptor type A)
- EDNRB (endothelin receptor type B)
- FABP4 (fatty acid binding protein 4)
- FCGR2A (Fc gamma receptor IIa)
- FCGR2B (Fc gamma receptor IIb)
- FCGR2C (Fc gamma receptor IIc (gene/pseudogene))
- FGF2 (fibroblast growth factor 2)
- FGF7 (fibroblast growth factor 7)
- FGFR1 (fibroblast growth factor receptor 1)
- FGFR4 (fibroblast growth factor receptor 4)
- GCG (glucagon)
- GREM2 (gremlin 2, DAN family BMP antagonist)
- GUCA2A (guanylate cyclase activator 2A)
- IL10RA (interleukin 10 receptor subunit alpha)
- IL16 (interleukin 16)
- IL6ST (interleukin 6 cytokine family signal transducer)
- LCN12 (lipocalin 12)
- LCN2 (lipocalin 2)
- LEPR (leptin receptor)
- LIFR (LIF receptor subunit alpha)
- LTB4R (leukotriene B4 receptor)
- MASP1 (MBL associated serine protease 1)
- NGFR (nerve growth factor receptor)
- NMB (neuromedin B)
- NPR1 (natriuretic peptide receptor 1)
- NPR3 (natriuretic peptide receptor 3)
- NR3C1 (nuclear receptor subfamily 3 group C member 1)
- NRP2 (neuropilin 2)
- OGN (osteoglycin)
- OLR1 (oxidized low density lipoprotein receptor 1)
- OSM (oncostatin M)
- PDF (peptide deformylase, mitochondrial)
- PDGFD (platelet derived growth factor D)
- PDGFRA (platelet derived growth factor receptor alpha)
- PI15 (peptidase inhibitor 15)
- PIK3CG (phosphatidylinositol-4,5-bisphosphate 3-kinase catalytic subunit gamma)
- PIK3R5 (phosphoinositide-3-kinase regulatory subunit 5)
- PLAU (plasminogen activator, urokinase)
- PLXNA1 (plexin A1)
- PLXNA3 (plexin A3)
- PRKCB (protein kinase C beta)
- PTGER3 (prostaglandin E receptor 3)
- PTN (pleiotrophin)
- PTPRC (protein tyrosine phosphatase receptor type C)
- PYY (peptide YY)
- PYY3 (peptide YY 3 (pseudogene))
- S1PR1 (sphingosine-1-phosphate receptor 1)
- SCG2 (secretogranin II)
- SEMA3G (semaphorin 3G)
- SLC11A1 (solute carrier family 11 member 1)
- SLC22A17 (solute carrier family 22 member 17)
- SLIT2 (slit guidance ligand 2)
- SPP1 (secreted phosphoprotein 1)
- TAFA5 (TAFA chemokine like family member 5)
- TEK (TEK receptor tyrosine kinase)
- TLR1 (toll like receptor 1)
- TNFSF12 (TNF superfamily member 12)
- TNFSF12-TNFSF13 (TNFSF12-TNFSF13 readthrough)
- TNFSF4 (TNF superfamily member 4)
- TPM2 (tropomyosin 2)
- VIP (vasoactive intestinal peptide)
- VIPR1 (vasoactive intestinal peptide receptor 1)
- ZC3HAV1L (ZC3HAV1 like)

Gene list: PMC8299306-Data Sheet 1.docx-0-IR-DEGs INSR
Study: PMC8299306
